Dopamine neuron, Brain
Mus musculus, CellMarker 2.0

Papers: Glia-to-Neuron Conversion by CRISPR-CasRx Alleviates Symptoms of Neurological Disease in Mice. Cell 2020 (PMID 32272060)
Tissue: Brain
Condition: normal

Marker genes (2):
- Ddc (dopa decarboxylase): experiment (PMID 32272060)
- Foxa2 (forkhead box A2): experiment (PMID 32272060)
